# Estradiol plasma levels (breast cancer)

Organism: Homo sapiens
Source: Harmonizome dataset GWAS Catalog SNP-Phenotype Associations
Set type: phenotype
Association: gene-phenotype associations by manual GWAS curation
Measurement: genetic association by data aggregation from genome-wide association and other genetic association studies

Genes (7):
LOC101927066, RFX8, DSCAM, PLCB1, LOC730100, WASF2, LOC647323

Link: https://www.ebi.ac.uk/gwas/search?query=Estradiol plasma levels (breast cancer)
